Sinonasal undifferentiated carcinoma
Homo sapiens, Enrichr library Rare Diseases AutoRIF ARCHS4 Predictions

Set type: genes associated with a disease
Resource: https://amp.pharm.mssm.edu/geneshot/

Genes (200):
CHPF2, CLPTM1, TBC1D9B, EXOC7, NOTCH2, MYO9B, CARM1, TAOK2, ILF3, CPSF7, SART1, UBA1, GNB1, TBC1D2B, LENG8, ZSWIM8, NUCB1, KDM3B, SNRNP200, ATXN7L3, TRRAP, GATAD2A, HNRNPUL2-BSCL2, CMTR1, DNM2,
BLTP2, SMARCD1, FUS, ABL1, TMEM63B, FAM168B, SRCAP, SDF4, IGF2R, GLYR1, FLNA, ZNF592, HNRNPL, PCNX3, SBF1, KHNYN, ARHGEF2, DDX17, DVL3, POM121, RAD23B, PRRC2A, CTDSP2, NOP9, SCRIB,
PIEZO1, HNRNPUL1, PRPF8, TMEM259, NUMA1, SEC61A1, GBF1, REPIN1, INF2, CAPN1, ZDHHC5, CTNND1, DIDO1, USP19, FBRS, PRR12, CNOT12, TRAPPC10, POLR2A, APH1A, VAV2, DCAF15, MAPKAPK2, SRRM2, TRIP12,
ERF, SLC39A7, ERGIC1, LMNB1, ANAPC2, SLC4A2, SELENON, EIF4G1, PHRF1, ARHGAP35, TLN1, ABCC1, SEPTIN9, LASP1, LMNB2, GNB2, RP11-958N24.1, NACC1, SRRT, CALR, TRIM28, AP3D1, FAM120A, PLXNB2, PRKCSH,
MOGS, HDLBP, TCF3, FBXL19, KDM2A, UBR4, INCENP, EP300, CIC, CNOT3, WDR81, SLC38A10, GPR107, CCAR2, CABIN1, FLII, GTF3C1, GNAI2, RAB35, CLUH, DHX38, TCF20, ATXN1L, GALNT2, SF1,
CAPN15, PSMD3, PACSIN2, SREBF2, ATN1, NFE2L1, CHD4, STRN4, MLEC, HTT, PRRC2B, PPP1R9B, MAZ, GCN1, SP1, CHERP, CSNK1G2, CHD3, REXO1, NDST1, AKT1, WDR1, INPPL1, UPF1, ACIN1,
SMG5, RUSF1, ARHGEF11, GANAB, MARK2, BAG6, KDM5C, INTS1, ACTN4, PLCG1, RRBP1, SUPT6H, PPP6R1, CPSF1, MINK1, GAK, NEURL4, HUWE1, U2AF2, RAVER1, SEC16A, PKD1P1, SZRD1, TTYH3, ANKRD52,
MGAT4B, ISY1-RAB43, HCFC1, MYH9, PLCB3, TNRC18, MAML1, ATXN2L, SCAF1, LDB1, EEF2, TAF15, CNOT1, SYMPK, CDC42BPB, TRAF7, RAI1, CANT1, KHSRP, UBTF, NCOR2, PTBP1, PBX2, ZC3H7B, NELFB
